Organism: Xenopus laevis
Source: Gene Ontology annotations
Aspect: molecular function
Evidence codes: IEA electronic annotation

Genes annotated directly: enables, IEA (4):
- slc22a2.L (solute carrier family 22 (organic cation transporter), member 2 L homeolog)
- slc37a3.L (solute carrier family 37 member 3 L homeolog)
- slc47a1.L (solute carrier family 47 (multidrug and toxin extrusion), member 1 L homeolog)
- slc47a2.S (solute carrier family 47 (multidrug and toxin extrusion), member 2 S homeolog)

Further genes annotated to more specific terms (11):
abcc1.L, abcc10.L, abcc2.L, abcc3.L, abcc4.L, abcc5.L, abcg2.S, ralbp1.L, ralbp1.S, slc19a1.L, slc46a1.L

GO term: xenobiotic transmembrane transporter activity
Enables the directed movement of a xenobiotic from one side of a membrane to the other. A xenobiotic is a compound foreign to the organism exposed to it. It may be synthesized by another organism (like ampicilin) or it can be a synthetic chemical.
Identifier: GO:0042910
Parent terms: is a transmembrane transporter activity
Child terms with annotated genes: ABC-type xenobiotic transporter activity (9); methotrexate transmembrane transporter activity (2)
